Organism: Homo sapiens
Source: HGNC gene groups

Members (13):
- ANG (angiogenin)
- RNASE1
- RNASE10
- RNASE11
- RNASE12
- RNASE13
- RNASE2
- RNASE3
- RNASE4
- RNASE6
- RNASE7
- RNASE8
- RNASE9

Gene group: Ribonuclease A family (RNASE)
Ribonuclease A (RNase A) is a pancreatic ribonuclease that cleaves single-stranded RNA. References: PMID:22627784.
Identifier: HGNC group 723
Parent terms: subgroup of Endoribonucleases
